GO term: DNA-binding transcription activator activity, RNA polymerase II-specific
Species: Caenorhabditis elegans
Database: Gene Ontology annotations
Description: A DNA-binding transcription factor activity that activates or increases transcription of specific gene sets transcribed by RNA polymerase II.
Identifier: GO:0001228
Synonyms: RNA polymerase II transcription regulatory region sequence-specific DNA binding transcription factor activity involved in positive regulation of transcription; transcriptional activator activity, RNA polymerase II transcription regulatory region sequence-specific DNA binding
Parent terms: is a DNA-binding transcription factor activity, RNA polymerase II-specific; is a DNA-binding transcription activator activity
Aspect: molecular function
Evidence codes: IBA biological aspect of ancestor; IDA direct assay; IEA electronic annotation; IMP mutant phenotype; ISS sequence or structural similarity; NAS non-traceable author statement

Genes annotated directly (19):
- lag-1 (Suppressor of hairless protein homolog): enables, IEA
- aptf-4 (Transcription factor aptf-4): enables, ISS; IBA
- dve-1 (Homeobox protein dve-1): enables, IDA (has input nhr-80) PMID:35021096
- ham-1 (Stork-head box protein ham-1): enables, IMP PMID:23946438
- lin-29 (C2H2-type domain-containing protein;Zinc finger transcription factor lin-29): enables, IMP PMID:29604168; IBA
- nfyb-1 (Nuclear transcription factor Y subunit nfyb-1): enables, IEA
- crh-1 (CREB homolog crh-1): enables, IMP (has input daf-7; occurs in ASI) PMID:34260587
- ceh-14 (LIM/homeobox protein ceh-14): enables, ISS PMID:10774727
- aptf-3 (Transcription factor AP-2 C-terminal domain-containing protein): enables, ISS; IBA
- ceh-10 (Homeobox protein ceh-10): enables, IMP PMID:15177025
- end-1 (GATA-type domain-containing protein): enables, IDA PMID:10760276
- pop-1 (Protein pop-1): enables, IDA (occurs in seam cell; has input egl-18) PMID:23633508
- unc-86 (Transcription factor unc-86): enables, IDA PMID:10899123
- daf-16 (Forkhead box protein O): enables, IDA PMID:11124266
- spe-44 (Transcription regulator spe-44): enables, IDA PMID:22570621; IBA
- ceh-17 (Homeobox protein ceh-17): enables, IDA PMID:15489331
- rnt-1 (Runt-related transcription factor rnt-1): enables, IMP (has input vhp-1; happens during response to oxidative stress) PMID:22308034
- odr-7 (Nuclear hormone receptor family member odr-7): enables, IDA PMID:15489331
- ttx-3 (LIM/homeobox protein ttx-3): enables, IMP (has input ceh-10) PMID:15177025

Genes annotated directly: enables, IBA (31):
aptf-1 aptf-2 atf-4 atfs-1 C09F5.3 C27A2.7 cec-10 ceh-20 ceh-40 che-1 egl-43 F26A10.2 gmeb-1 gmeb-2 gmeb-3 grh-1 lst-5 pat-9 pqm-1 R10E4.11 sem-2 sox-2 sox-3 sox-4 unc-62
Y37E11B.1 zfp-2 zip-3 zip-9 ztf-23 ztf-6

Complexes and other annotated entities (1):
- CSL-Notch-Mastermind transcription factor complex: enables, NAS PMID:16530045
